# negative regulation of viral life cycle

Organism: Homo sapiens
Source: Harmonizome dataset GO Biological Process Annotations 2023
Set type: biological process
Association: gene-biological process associations from curated gene annotations
Measurement: association by literature curation

Genes (21):
- MID2 (midline 2)
- FCN3 (ficolin 3)
- LY6E (lymphocyte antigen 6 family member E)
- IFITM3 (interferon induced transmembrane protein 3)
- GSN (gelsolin)
- PITX3 (paired like homeodomain 3)
- TRIM5 (tripartite motif containing 5)
- CIITA (class II major histocompatibility complex transactivator)
- BST2 (bone marrow stromal cell antigen 2)
- TRIM15 (tripartite motif containing 15)
- PPIA (peptidylprolyl isomerase A)
- LRRC15 (leucine rich repeat containing 15)
- SNX3 (sorting nexin 3)
- IFITM2 (interferon induced transmembrane protein 2)
- TRIM31 (tripartite motif containing 31)
- TRIM26 (tripartite motif containing 26)
- APCS (amyloid P component, serum)
- FCN1 (ficolin 1)
- IFITM1 (interferon induced transmembrane protein 1)
- TRIM11 (tripartite motif containing 11)
- IFNA2 (interferon alpha 2)

Link: http://amigo.geneontology.org/amigo/term/GO_1903901
